# decay

Organism: Homo sapiens
Source: Harmonizome dataset GeneRIF Biological Term Annotations
Set type: biological term
Association: gene-biological term associations from literature-supported statements describing functions of genes
Measurement: association by literature curation

Genes (189):
ITGA2B EIF4ENIF1 PPARG DENND2D COL1A2 CSF2 H2AX RARA MIR17 UPF1 SMG6 HMGCL ARF1 HBB SMG8 TUT7 PAX3 EIF4A3 FAH OPA1 CFHR2 BIRC3 TGM2 SP1 EIF3E
COL6A1 HNRNPA2B1 GRN MAGOH RB1 EIF3F AGO2 PAN3 CWC22 APOBEC1 CD34 EIF3G LIN28A PABPC1 PML BEST1 RHO PIP4P1 FGFR3 BTG2 LTF TIA1 GABRG2 TTR MIR122
PARN ERI1 TTN DHX34 TOB1 WT1 TGFB1 SLBP SMG7 ZFP36L1 RET MAPK14 IL17A MIR128-1 F11 RNPS1 BRF1 IFRD1 ZFP36 EFNB1 TNF ERAL1 PTEN CPEB1 NCBP1
EIF4E LDLR EPB41 CHEK2 CFHR5 LMNA HNF1A PNRC2 PYGM COL10A1 BACE1 MIR27B GLI3 BAP1 PA2G4 BRF2 GRIK2 XRN1 ANP32CP SBF2 UPF3A PRKAR1A EYA1 MFN2 VWF
ESRRB MIR195 NBAS ELAVL1 BRCA1 VHL UCP3 IFNL4 PROS1 RC3H1 NDUFS4 NFASC F2 HBS1L ARNT2 CXCL8 CYGB RPN2 SMG5 RAD51 BCL2 CAPN3 HNRNPL HSPB1 CDKN1A
TUT4 KCNH2 SECISBP2 HNRNPF SALL1 PELO MAPKAPK2 MYOG GUCY2D APEX1 CPEB3 C3 RAB23 SMN1 MAGOHB STAU1 STAU2 PKD1 PQBP1 F9 IL1B APOBEC3G PAX6 UPF2 RUVBL1
HAVCR2 BTRC TP53 SCN5A VEGFA PAN2 MEFV MIR20A ALOX5 HNRNPD CDH3 CYP17A1 CFB FGG SHOX CP ATP2C1 COL11A2 NFIX PAH CD55 ATF5 DCPS UGCG RUVBL2
PTCH1 CCL2 CELF1 ATXN3 UPF3B ATR SMG1 RBM8A ZFP36L2 NUDT16 CNOT8 ITCH KHSRP SNTA1
